hyaluronan metabolic process
Homo sapiens, Harmonizome dataset GO Biological Process Annotations 2025

The chemical reactions and pathways involving hyaluronan, the naturally occurring anionic form of hyaluronic acid, any member of a group of glycosaminoglycans, the repeat units of which consist of beta-1,4 linked D-glucuronyl-beta-(1,3)-N-acetyl-D-glucosamine. (Gene Ontology, GO_0030212)

Link: http://amigo.geneontology.org/amigo/term/GO:0030212
Set type: biological process
Association: gene-biological process associations from curated gene annotations
Measurement: association by literature curation

Genes (14):
ABCC5 CD44 CEMIP DDX18 FGF13 HAS2 HAS3 HYAL2 HYAL3 HYAL4 IL1B SPAM1 TGFB1 TNFAIP6
